Organism: Homo sapiens
Source: ChEA3 tissue library, adipose
Content: genes co-expressed with the factor in samples of this tissue

Co-expressed genes (300):
FAM86C2P, SNAI3, AC006116.27, PCDHGB2, FSD1, XKR8, PARD6G, GDPD1, RP11-424C20.2, AC004158.1, TUBD1, MRPS21P1, PPP1R26P4, RP11-325P15.1, DNAL4, THAP12P2, PIGM, UBIAD1, UBQLNL, XK, POGLUT1, RP11-315D16.2, DCDC2, LAGE3, FBXW11,
MTATP6P2, LYSMD3, SRBD1, SLC67A1-AS, METTL6, NAA80, VSIG2, DOK5, PLPPR2, KDM4A, FOXF2, RP5-877J2.1, CABP4, OAZ3, TMEM213, LNX2, CSTF1, DUSP11, CRPPA, PDGFC, STUM, HPSE, COG2, PEX13, WDR76,
LA16C-431H6.6, MRPL48, SLC38A6, CH17-64J14.4, CTD-2265D6.2, AKAP19, ATF1, RCHY1, ZSCAN2, ZNF510, ZSCAN29, RP11-488C13.1, DELEC1, NOM1, HRK, CARD19, NRF1, GALNS, INAFM1, FAUP1, PIGA, GPBAR1, ZNF641, ABHD5, ZNF428,
ABCA13, PATZ1, NOP10, COQ10B, RP11-449H3.3, CTC-281F24.3, WDR18, THAP3, DHODH, GGH, B3GNT2, NPTXR, SLC24A1, CEP85L, TNNT1, CMTM6, RCCD1, H2BC26, STAG3L2, CCDC127, RP11-705C15.2, DHX33, CTD-3088G3.8, TSTD2, ITGA8,
GTF3C2, SETP5, ARHGAP10, ACHE, CASK, XPO6, RNF6, RNF123, BACH2, KIF2A, ZNF43, ZNF528, ARFIP1, AMFR, ZFP91-CNTF, TBC1D22A, BCKDHA, HEXIM1, CH17-385C13.2, PXK, GPD2, REC8, STMP1, NXPE3, METTL8,
GOLGA2P5, ZNF778, NCBP1, NEU1, NSMAF, NFE2L3, ZC3H12A, PPIP5K1, H3C15, H3C14, ERBIN, H2BC6, COQ4, MFN1, TMED4, TIMMDC1, NCF1, MMRN1, SCYL2, VENTX, Z97634.3, GDF7, WASHC5, MTERF4, LARP4,
RAB11A, MCMBP, PLEKHG1, SLC35E1, TMEM154, STOX2, RHOG, PAPSS1, XAB2, HDAC4, ZNF277, RPS26, ZKSCAN1, UBE3C, SIRT1, RB1, NOL9, TJAP1, SCLY, TNFRSF10D, CEP104, VGLL4, IPO8, SNCA, PITRM1,
FITM2, GTF2IRD2, ZC3HAV1, NUBP2, TSHZ1, FEM1A, PCNX3, DNAJC15, ATP6V1B2, ZNF322, ZNF75A, DENND10, FAM177A1, NKAP, CUL9, ATP6V1A, ZFYVE16, WDR48, PPP1CA, RBM38, MIDEAS, NDUFAB1, SUOX, TRIP6, PAICS,
TMED7, BTD, ZCCHC2, GHITM, PLCXD1, POFUT1, CCT4, DOP1A, CEBPB, SYT17, EXOC1, CDC42, STAMBPL1, CNOT1, GLRX, RRM2, TCEAL9, TBC1D10B, CD302, UBE4B, EGFLAM, SCAF8, NECAB1, TRIM13, CORO1C,
H2AC19, UBQLN1, MRE11, PARP12, SH3GL1, HNRNPC, MARK3, ADCY9, SLC43A2, GNG5, LDB1, HILPDA, UBXN11, G6PD, SIK3, H4C5, LMOD3, BRD3, NOCT, H2BC21, SENP5, RPL17, MICAL1, PLOD3, SEMA3F,
CCT5, GBE1, C5orf24, TRAPPC1, LRBA, DNAI3, ALPL, RPN1, GBA2, RBM33, RABAC1, ATG2A, BIN2, GNL3, TGFB1, SBF1, RNF149, WDR82, ZNF229, ADHFE1, CDKAL1, RAB29, ASAP2, HIPK1, ALDH7A1,
SLC8B1, SFXN1, METTL17, RAP1GDS1, STRN, UBXN7, CDKN1A, CAPRIN2, LLPH, NUDT4B, NUDT4P2, GNPTAB, STARD4, BZW1P2, C1QTNF7, TUFM, AEN, FCGR3B, SEC23A, CCDC134, SMG8, HARBI1, YARS2, TMX2P1, FASTKD5

Transcription factor: TIGD2 (tigger transposable element derived 2)
